# Fibroblast, kidney

Organism: Homo sapiens
Source: Human Reference Atlas ASCT+B tables
Organ: kidney
References: PMID:31249312, PMCID:PMC6597610; https://doi.org/10.1038/s41467-019-10861-2; https://doi.org/10.1172/jci.insight.133267

Gene markers (6):
C7 COL1A1 COL1A2 DCN LUM ZEB2

Protein markers (2):
VIM, COL4A1

Located in: Interstitium
